REACTOME_CARGO_TRAFFICKING_TO_THE_PERICILIARY_MEMBRANE
Homo sapiens, MSigDB 2026.2.Hs, Reactome pathways

Cargo trafficking to the periciliary membrane

Exact source: R-HSA-5620920

Members (71):
- TUBB2B (tubulin beta 2B class IIb)
- TUBB6 (tubulin beta 6 class V)
- ARL6 (ARF like GTPase 6)
- RAB11FIP3 (RAB11 family interacting protein 3)
- MKKS (MKKS centrosomal shuttling protein)
- ARF4 (ARF GTPase 4)
- RAB8A (RAB8A, member RAS oncogene family)
- TUBA1A (tubulin alpha 1a)
- EXOC7 (exocyst complex component 7)
- SSTR3 (somatostatin receptor 3)
- TUBB4B (tubulin beta 4B class IVb)
- NPHP3 (nephrocystin 3)
- PKD2 (polycystin 2, transient receptor potential cation channel)
- RP2 (RP2 activator of ARL3 GTPase)
- EXOC2 (exocyst complex component 2)
- TUBB1 (tubulin beta 1 class VI)
- TUBB8B (tubulin beta 8B)
- TUBB2A (tubulin beta 2A class IIa)
- CCT8 (chaperonin containing TCP1 subunit 8)
- LZTFL1 (leucine zipper transcription factor like 1)
- MCHR1 (melanin concentrating hormone receptor 1)
- BBS12 (Bardet-Biedl syndrome 12)
- ARL3 (ARF like GTPase 3)
- CNGA4 (cyclic nucleotide gated channel subunit alpha 4)
- EXOC5 (exocyst complex component 5)
- ASAP1 (ArfGAP with SH3 domain, ankyrin repeat and PH domain 1)
- CCT2 (chaperonin containing TCP1 subunit 2)
- RAB3IP (RAB3A interacting protein)
- PDE6D (phosphodiesterase 6D)
- CYS1 (cystin 1)
- BBS1 (Bardet-Biedl syndrome 1)
- ARL13B (ARF like GTPase 13B)
- CCT3 (chaperonin containing TCP1 subunit 3)
- BBS2 (Bardet-Biedl syndrome 2)
- BBIP1 (BBSome interacting protein 1)
- EXOC1 (exocyst complex component 1)
- CNGB1 (cyclic nucleotide gated channel subunit beta 1)
- BBS10 (Bardet-Biedl syndrome 10)
- TUBAL3 (tubulin alpha like 3)
- TUBA3E (tubulin alpha 3e)
- BBS5 (Bardet-Biedl syndrome 5)
- RAB11A (RAB11A, member RAS oncogene family)
- ATAT1 (alpha tubulin acetyltransferase 1)
- TUBA4A (tubulin alpha 4a)
- BBS4 (Bardet-Biedl syndrome 4)
- HDAC6 (histone deacetylase 6)
- TUBB3 (tubulin beta 3 class III)
- TUBA1C (tubulin alpha 1c)
- TUBA1B (tubulin alpha 1b)
- RHO (rhodopsin)
- GBF1 (golgi brefeldin A resistant guanine nucleotide exchange factor 1)
- TUBA8 (tubulin alpha 8)
- EXOC3 (exocyst complex component 3)
- TTC8 (tetratricopeptide repeat domain 8)
- PKD1 (polycystin 1, transient receptor potential channel interacting)
- TUBB8 (tubulin beta 8 class VIII)
- TUBA3D (tubulin alpha 3d)
- CNGA2 (cyclic nucleotide gated channel subunit alpha 2)
- UNC119B (unc-119 lipid binding chaperone B)
- EXOC8 (exocyst complex component 8)
- CCT5 (chaperonin containing TCP1 subunit 5)
- INPP5E (inositol polyphosphate-5-phosphatase E)
- BBS7 (Bardet-Biedl syndrome 7)
- BBS9 (Bardet-Biedl syndrome 9)
- CCT4 (chaperonin containing TCP1 subunit 4)
- TUBB4A (tubulin beta 4A class IVa)
- SMO (smoothened, frizzled class receptor)
- EXOC6 (exocyst complex component 6)
- EXOC4 (exocyst complex component 4)
- TUBA3C (tubulin alpha 3c)
- TCP1 (t-complex 1)
